Organism: Homo sapiens
Source: Alliance of Genome Resources disease annotations
Evidence codes: IAGP association of genotype and phenotype

Associated genes (1):
- MCPH1 (microcephalin 1): implicated, IAGP PMID:15199523; IAGP

Disease: primary autosomal recessive microcephaly 1
A primary autosomal recessive microcephaly that has material basis in homozygous or compound heterozygous mutation in the MCPH1 gene on chromosome 8p23.
Identifier: DOID:0070285
Synonyms: MCPH1; PCC syndrome; premature chromosome condensation syndrome; premature chromosome condensation with microcephaly and mental retardation
Parent terms: is a autosomal recessive primary microcephaly
